# labral sense organ neuron

Organism: Drosophila melanogaster
Source: Alliance of Genome Resources curated wild-type expression

Sensory neuron that innervates the adult labral sense organ of the adult pharynx. There are 18 of these, 8 mechanosensory and 10 gustatory receptor neurons.

Genes expressed here (25):
- Gr22e (Gustatory receptor 22e): (adult stage, in situ reporter) PMID:11516643
- Gr28b (Gustatory receptor 28b): (adult stage, in situ reporter) PMID:18067151; (adult stage, in situ reporter) PMID:11516643
- Gr43a (Gustatory receptor 43a): (adult stage, in situ reporter) PMID:23178127
- Gr5a (Gustatory receptor 5a): (adult stage, in situ reporter) PMID:25702577
- Gr61a (Gustatory receptor 61a): (adult stage, in situ reporter) PMID:25702577
- Gr64a (Gustatory receptor 64a): (adult stage, in situ reporter) PMID:25702577
- Gr64b (Gustatory receptor 64b): (adult stage, in situ reporter) PMID:25702577
- Gr64e (Gustatory receptor 64e): (adult stage, in situ reporter) PMID:22057190
- Gr64f (Gustatory receptor 64f): (adult stage, in situ reporter) PMID:25702577; (adult stage, in situ reporter) PMID:34758309
- Gr66a (Gustatory receptor 66a): (adult stage, in situ reporter) PMID:11516643
- Ir100a (Ionotropic receptor 100a): (adult stage, in situ reporter) PMID:30315166
- Ir20a (Ionotropic receptor 20a): (adult stage, in situ reporter) PMID:30315166
- Ir25a (Ionotropic receptor 25a): (adult stage, in situ reporter) PMID:30315166
- Ir56a (Ionotropic receptor 56a): (adult stage, in situ reporter) PMID:30315166
- Ir60b (Ionotropic receptor 60b): (adult stage, in situ reporter) PMID:30315166
- Ir60c (Ionotropic receptor 60c): (adult stage, in situ reporter) PMID:30315166
- Ir60d (Ionotropic receptor 60d): (adult stage, in situ reporter) PMID:30315166
- Ir67c (Ionotropic receptor 67c): (adult stage, in situ reporter) PMID:30315166
- Ir76b (Ionotropic receptor 76b): (adult stage, in situ reporter) PMID:30315166
- Ir94a (Ionotropic receptor 94a): (adult stage, in situ reporter) PMID:30315166
- Ir94e (Ionotropic receptor 94e): (adult stage, in situ reporter) PMID:30315166
- Ir94f (Ionotropic receptor 94f): (adult stage, in situ reporter) PMID:30315166
- Ir94h (Ionotropic receptor 94h): (adult stage, in situ reporter) PMID:30315166
- mtt (mangetout): (adult stage, in situ reporter) PMID:19564899
- nompC (no mechanoreceptor potential C): (adult stage, in situ reporter) PMID:34758309

Further genes annotated to more specific terms (1):
ppk28

Identifier: FBbt:00004026
Synonyms: LSO sensory neuron
Parent terms: is a sensory organ cell; is a adult gut-innervating neuron; is a adult sensory neuron; is a adult PNS neuron
Child terms with annotated genes: labral sense organ chemosensory neuron (9)
